GO term: inflammatory response
Species: Xenopus laevis
Database: Gene Ontology annotations
Description: The immediate defensive reaction (by vertebrate tissue) to infection or injury caused by chemical or physical agents. The process is characterized by local vasodilation, extravasation of plasma into intercellular spaces and accumulation of white blood cells and macrophages.
Identifier: GO:0006954
Parent terms: is a defense response
Child terms with annotated genes: acute inflammatory response (1); pyroptotic inflammatory response (2); inflammatory response to wounding (1)
Aspect: biological process
Evidence codes: IEA electronic annotation

Genes annotated directly: acts upstream of or within, IEA (15):
- agtr2.L (angiotensin II receptor type 2 L homeolog)
- ccr2.L (chemokine (C-C motif) receptor 2 L homeolog)
- ccr7.L (C-C motif chemokine receptor 7 L homeolog)
- ccr7.S (C-C motif chemokine receptor 7 S homeolog)
- il17bl.S (interleukin 17B like S homeolog)
- il17c.L (interleukin 17C L homeolog)
- il17c.S (interleukin 17C S homeolog)
- il17d.S (interleukin 17D S homeolog)
- il1b.S (interleukin 1 beta S homeolog)
- pycard.L (PYD and CARD domain containing L homeolog)
- rarres2.L (retinoic acid receptor responder (tazarotene induced) 2 L homeolog)
- tlr1.L (toll-like receptor 1 L homeolog)
- tlr2.S (toll like receptor 2 S homeolog)
- tlr6.L (toll like receptor 6 L homeolog)
- XB22065625.L (uncharacterized XB22065625 L homeolog)

Further genes annotated to more specific terms (3):
casp1.S, tlr3.L, casp1.L
